GO term: racemase and epimerase activity
Species: Aspergillus nidulans FGSC A4
Database: Gene Ontology annotations
Description: Catalysis of a reaction that alters the configuration of one or more chiral centers in a molecule.
Identifier: GO:0016854
Parent terms: is a isomerase activity
Child terms with annotated genes: methylmalonyl-CoA epimerase activity (1); racemase and epimerase activity, acting on amino acids and derivatives (3); racemase and epimerase activity, acting on carbohydrates and derivatives (9); NAD(P)HX epimerase activity (1)
Aspect: molecular function
Evidence codes: IEA electronic annotation

Genes annotated directly (2):
- ANIA_10110 (aspartate/glutamate racemase family protein): enables, IEA
- ANIA_08417 (uncharacterized protein): enables, IEA

Further genes annotated to more specific terms (12):
- ANIA_01009 (L-rhamnose mutarotase)
- ANIA_02525 (threo-3-hydroxy-L-aspartate ammonia-lyase SRY1)
- ANIA_02951 (NAD-dependent epimerase/dehydratase family protein)
- ANIA_03184 (aldose epimerase family protein)
- ANIA_03432 (uncharacterized protein)
- ANIA_04727 (bifunctional UDP-glucose 4-epimerase/aldose 1-epimerase ugeA)
- ANIA_04934 (SDR family NAD(P)-dependent oxidoreductase)
- ANIA_06037 (glucose-6-phosphate isomerase)
- ANIA_07588 (ribulose-phosphate 3-epimerase RPE1)
- ANIA_10222 (glucose-6-phosphate 1-epimerase)
- ANIA_10883 (uncharacterized protein)
- ANIA_11001 (NADHX epimerase)
